# MORN3

Organism: Homo sapiens
Source: miEAA, miRTarBase mature

microRNAs (3):
hsa-miR-1295b-3p, hsa-miR-4733-5p, hsa-miR-4747-3p
